# muscle cell of abdominal 2 ventral longitudinal muscle 1

Organism: Drosophila melanogaster
Source: Alliance of Genome Resources curated wild-type expression

Any muscle cell (FBbt:00005074) that is part of some abdominal 2 ventral longitudinal muscle 1 (FBbt:00058529).

Genes expressed here (1):
- mtSSB (mitochondrial single stranded DNA-binding protein): (larval stage, protein expression) PMID:1460464

Identifier: FBbt:00000712
Synonyms: A2 VL1 cell
Parent terms: is a muscle cell of A1-7 ventral longitudinal muscle 1; is a abdominal 2 ventral longitudinal muscle cell; part of abdominal 2 ventral longitudinal muscle 1
